Gene set: Ovarian cancer
Species: Homo sapiens
Database: Enrichr library Rare Diseases AutoRIF ARCHS4 Predictions
Set type: genes associated with a disease
Resource: https://amp.pharm.mssm.edu/geneshot/

Genes (200):
DNM2, RRM2, WDR5, ABCC1, REXO1, KIF23, INTS1, BUB1, NAA50, LRPPRC, TRIM28, HUWE1, SMC1A, TCF20, DDX11, MCM3AP, ARHGAP11A, HIRA, RPTOR, NUP188, PLK4, MDN1, ZDHHC5, SYNCRIP, CDC25A,
PPP6R1, EEF2, RRP1B, ESPL1, HNRNPL, BLTP2, EIF4G1, LONP1, ASPM, MDC1, PLCB3, KIF2C, USP7, NDC1, PRPF19, ALYREF, SRRT, GANAB, CCNA2, ATXN2L, SRCAP, CNOT3, DHX38, HASPIN, HCFC1,
CKAP5, NCAPG2, HNRNPAB, CPSF7, PRRC2A, KPNB1, SPAG5, AHCY, DHX9, CNOT1, TICRR, SRSF1, XPO1, ANAPC1, NOP14, DOT1L, SEC16A, E2F1, RBM12, CCAR2, SNRNP200, SMG5, HEATR1, TRIM25, KIFC1,
ETF1, KIF20A, HTT, LRRC59, BUB1B, CAD, SSRP1, SEPTIN9, CHERP, NUP98, PHRF1, DCAF15, MLEC, HNRNPU, TMPO, NCAPG, KIF22, MCM5, VARS1, POM121, POLD1, MCM7, NSD1, MYBBP1A, TCF3,
ACIN1, POLE, KDM5C, CHD4, HNRNPA2B1, ILF3, NFKB2, XAB2, MASTL, NUP205, CDC6, FOXM1, MCM3, ATAD2, SRRM2, HNRNPF, RAB35, CARM1, RAVER1, SMARCD1, IPO7, FANCI, GATAD2A, PTBP1, MCM2,
UBTF, EIF3B, DHX15, SENP3, CMTR1, EIF3A, PCNX3, SP1, DHX37, ANAPC2, MCM4, INCENP, GCN1, RFWD3, NCAPD2, PRKDC, NOP9, LMNB2, PAICS, NUP153, MOGS, LMNB1, DDX21, LARP1, NCAPD3,
HSPD1, NACC1, FBXL19, DIDO1, PPRC1, PES1, SMARCD2, FUS, HDGF, ADAR, SUPT6H, HNRNPA3, PRC1, PRPF8, CDCA5, U2AF2, NEMP1, DAZAP1, CLUH, TOPBP1, SFPQ, SETD1A, POLR2A, DDX42, NSUN2,
KIF11, DDX54, UBR4, SMC4, TPX2, MYBL2, TRRAP, SERBP1, KHSRP, RCC2, TAF15, CCNF, HNRNPUL1, MKI67, UPF1, PI4K2B, TOP2A, TRAPPC10, CSE1L, SF3B3, G3BP1, NUP210, TJP2, GTF3C1, SMPD4
